negative regulation of secretion by cell
Macaca mulatta, Gene Ontology annotations

Any process that stops, prevents or reduces the frequency, rate or extent of secretion by cell.

Identifier: GO:1903531
Synonyms: down regulation of cellular secretion; down regulation of secretion by cell; down-regulation of cellular secretion; down-regulation of secretion by cell; downregulation of cellular secretion; downregulation of secretion by cell
Parent terms: is a negative regulation of cellular process; is a negative regulation of secretion; is a regulation of secretion by cell
Regulates: negatively regulates secretion by cell
Child terms with annotated genes: negative regulation of extracellular matrix constituent secretion (3); negative regulation of serotonin secretion (2); negative regulation of catecholamine secretion (6); negative regulation of exocytosis (18); negative regulation of hormone secretion (26); negative regulation of neurotransmitter secretion (3); negative regulation of protein secretion (33)
Aspect: biological process
Evidence codes: IEA electronic annotation

Genes annotated directly: involved in, IEA (4):
- SYT11 (synaptotagmin 11)
- VAMP8 (vesicle associated membrane protein 8)
- SYT4 (synaptotagmin 4)
- VAMP3 (vesicle associated membrane protein 3)

Further genes annotated to more specific terms (70):
- GNAZ (G protein subunit alpha z)
- PNKD (PNKD metallo-beta-lactamase domain containing)
- IRS1 (insulin receptor substrate 1)
- NPVF (neuropeptide VF precursor)
- INHBB (inhibin subunit beta B)
- APOE (apolipoprotein E)
- RAP1B (RAP1B, member of RAS oncogene family)
- NR1H3 (nuclear receptor subfamily 1 group H member 3)
- RAB7A (RAB7A, member RAS oncogene family)
- CRY2 (cryptochrome circadian regulator 2)
- RHBDF1 (rhomboid 5 homolog 1)
- SIRT4 (sirtuin 4)
- CBARP (CACN subunit beta associated regulatory protein)
- DRD4 (dopamine receptor D4)
- RAB11FIP5 (RAB11 family interacting protein 5)
- MAMU-F (major histocompatibility complex, class I, F)
- CRHBP (corticotropin releasing hormone binding protein)
- CD84 (CD84 molecule)
- GJA1 (gap junction protein alpha 1)
- OPRM1 (opioid receptor mu 1)
- REST (RE1 silencing transcription factor)
- ADRA2B (adrenoceptor alpha 2B)
- NCKAP1L (NCK associated protein 1 like)
- CD200 (CD200 molecule)
- GNAQ (G protein subunit alpha q)
- IL1RAPL1 (interleukin 1 receptor accessory protein like 1)
- KLF7 (KLF transcription factor 7)
- SRRM3 (serine/arginine repetitive matrix 3)
- DRD2 (dopamine receptor D2)
- RAB11FIP1 (RAB11 family interacting protein 1)
- RAB11FIP3 (RAB11 family interacting protein 3)
- FAM3D (FAM3 metabolism regulating signaling molecule D)
- HTR1B (5-hydroxytryptamine receptor 1B)
- SERGEF (secretion regulating guanine nucleotide exchange factor)
- GGCX (gamma-glutamyl carboxylase)
- PDE1C (phosphodiesterase 1C)
- DPH3 (diphthamide biosynthesis 3)
- TNFRSF1A (TNF receptor superfamily member 1A)
- ADRA2A (adrenoceptor alpha 2A)
- KCNB1 (potassium voltage-gated channel subfamily B member 1)
- CD300A (CD300a molecule)
- RAB33B (RAB33B, member RAS oncogene family)
- CHGA (chromogranin A)
- GNAO1 (G protein subunit alpha o1)
- CRY1 (cryptochrome circadian regulator 1)
- FFAR4 (free fatty acid receptor 4)
- INS (insulin)
- RAP1A (RAP1A, member of RAS oncogene family)
- NOTCH1 (notch receptor 1)
- HMGCR (3-hydroxy-3-methylglutaryl-CoA reductase)
- FRMD4A (FERM domain containing 4A)
- ADRA2C (adrenoceptor alpha 2C)
- F2R (coagulation factor II thrombin receptor)
- LEP (leptin)
- SNCA (synuclein alpha)
- CCR2 (C-C motif chemokine receptor 2)
- GNAI1 (G protein subunit alpha i1)
- ATP9A (ATPase phospholipid transporting 9A (putative))
- RHBDF2 (rhomboid 5 homolog 2)
- CCN3 (cellular communication network factor 3)
- PRKN (parkin RBR E3 ubiquitin protein ligase)
- VPS4B (vacuolar protein sorting 4 homolog B)
- DRD3 (dopamine receptor D3)
- RSAD2 (radical S-adenosyl methionine domain containing 2)
- SPI1 (Spi-1 proto-oncogene)
- KCNK9 (potassium two pore domain channel subfamily K member 9)
- STXBP3 (syntaxin binding protein 3)
- ADTRP (androgen dependent TFPI regulating protein)
- ANXA1 (annexin A1)
- LILRB1 (leukocyte immunoglobulin like receptor B1)
